# 19341462-SuppTable2 (part 4 of 6)

Organism: Homo sapiens
Source: Enrichr library GeneSigDB
Set type: gene signatures transcribed from tables of published papers
Resource: https://pubmed.ncbi.nlm.nih.gov/22110038/

Genes, continued:
MIP, MIPEP, MIPOL1, MIR1-1HG, MIR1915HG, MIR22HG, MIR3667HG, MIR646HG, MIR7-3HG, MIR9-1HG, MIS12, MIS18A, MIS18BP1, MISO1, MISP, MITD1, MITF, MIX23, MIXL1, MKI67, MKKS, MKLN1, MKNK1, MKNK2, MKRN1,
MKRN2, MKRN3, MKS1, MKX, MLANA, MLC1, MLEC, MLF1, MLF2, MLH1, MLH3, MLIP, MLKL, MLLT1, MLLT10, MLLT3, MLLT6, MLN, MLNR, MLPH, MLST8, MLX, MLXIP, MLXIPL, MLYCD,
MMAA, MMAB, MMACHC, MMADHC, MMD, MMD2, MME, MMEL1, MMGT1, MMP1, MMP10, MMP11, MMP12, MMP13, MMP14, MMP15, MMP16, MMP17, MMP2, MMP20, MMP21, MMP23B, MMP24, MMP25, MMP26,
MMP28, MMP3, MMP7, MMP8, MMP9, MMRN1, MMRN2, MMS19, MMS22L, MMUT, MN1, MNAT1, MND1, MNDA, MNS1, MNT, MNX1, MOB1A, MOB1B, MOB3A, MOB3B, MOB3C, MOB4, MOBP, MOCOS,
MOCS1, MOCS2, MOCS3, MOG, MOGAT1, MOGAT2, MOGAT3, MOGS, MOK, MON1A, MON1B, MON2, MORC1, MORC2, MORC3, MORC4, MORF4L1, MORF4L2, MORN1, MORN2, MORN3, MORN4, MORN5, MOS, MOSMO,
MOSPD1, MOSPD2, MOSPD3, MOV10, MOV10L1, MOXD1, MPC1, MPC2, MPDU1, MPDZ, MPG, MPHOSPH10, MPHOSPH6, MPHOSPH8, MPHOSPH9, MPI, MPIG6B, MPLKIP, MPND, MPO, MPP1, MPP2, MPP3, MPP4, MPP7,
MPPE1, MPPED1, MPPED2, MPRIP, MPST, MPV17, MPV17L, MPV17L2, MPZ, MPZL1, MPZL2, MPZL3, MR1, MRAP, MRAP2, MRAS, MRC1, MRC2, MRE11, MREG, MRFAP1, MRFAP1L1, MRGBP, MRGPRD, MRGPRF,
MRGPRX1, MRGPRX2, MRGPRX3, MRGPRX4, MRI1, MRM1, MRM2, MRM3, MRNIP, MRO, MROH2B, MROH7, MROH8, MROH9, MRPL1, MRPL10, MRPL11, MRPL12, MRPL13, MRPL14, MRPL15, MRPL16, MRPL17, MRPL18, MRPL19,
MRPL2, MRPL20, MRPL21, MRPL22, MRPL24, MRPL27, MRPL28, MRPL3, MRPL30, MRPL32, MRPL33, MRPL34, MRPL35, MRPL36, MRPL37, MRPL39, MRPL4, MRPL40, MRPL41, MRPL42, MRPL43, MRPL44, MRPL45, MRPL46, MRPL47,
MRPL48, MRPL49, MRPL50, MRPL51, MRPL52, MRPL54, MRPL55, MRPL57, MRPL58, MRPL9, MRPS10, MRPS11, MRPS12, MRPS14, MRPS15, MRPS16, MRPS18A, MRPS18B, MRPS18C, MRPS2, MRPS21, MRPS22, MRPS23, MRPS24, MRPS25,
MRPS26, MRPS27, MRPS28, MRPS30, MRPS31, MRPS33, MRPS34, MRPS35, MRPS5, MRPS7, MRPS9, MRRF, MRS2, MRTFA, MRTFB, MRTO4, MS4A1, MS4A10, MS4A12, MS4A13, MS4A14, MS4A15, MS4A2, MS4A3, MS4A4A,
MS4A5, MS4A6A, MS4A6E, MS4A7, MS4A8, MSANTD2, MSANTD3, MSANTD4, MSC, MSH2, MSH3, MSH4, MSH5, MSH6, MSI1, MSI2, MSL2, MSL3, MSLN, MSLNL, MSMB, MSMO1, MSN, MSR1, MSRA,
MSRB1, MSRB2, MSRB3, MSS51, MST1, MST1R, MSTN, MSTO1, MSX1, MSX2, MT1B, MT1F, MT1G, MT1M, MT1X, MT2A, MT3, MT4, MTA1, MTA2, MTA3, MTAP, MTARC1, MTARC2, MTBP,
MTCH1, MTCH2, MTCL1, MTCL2, MTCL3, MTCP1, MTDH, MTERF1, MTERF2, MTERF3, MTERF4, MTF1, MTF2, MTFMT, MTFR1, MTFR1L, MTFR2, MTG1, MTG2, MTHFD1, MTHFD1L, MTHFD2, MTHFR, MTHFS, MTHFSD,
MTIF2, MTIF3, MTM1, MTMR1, MTMR10, MTMR11, MTMR12, MTMR14, MTMR2, MTMR3, MTMR4, MTMR6, MTMR7, MTMR8, MTMR9, MTNAP1, MTNR1A, MTNR1B, MTO1, MTOR, MTPAP, MTPN, MTR, MTRES1, MTREX,
MTRF1, MTRF1L, MTRFR, MTRR, MTSS1, MTSS2, MTTP, MTURN, MTUS1, MTUS2, MTX1, MTX2, MTX3, MUC1, MUC13, MUC15, MUC20, MUC21, MUC4, MUC7, MUCL1, MUCL3, MUL1, MUM1, MUS81,
MUSK, MUSTN1, MUTYH, MVB12A, MVB12B, MVD, MVK, MVP, MX1, MX2, MXD1, MXD4, MXI1, MXRA5, MXRA7, MXRA8, MYADM, MYB, MYBBP1A, MYBL2, MYBPC1, MYBPC2, MYBPC3, MYBPH, MYBPHL,
MYC, MYCBP2, MYCBPAP, MYCL, MYCN, MYCT1, MYD88, MYDGF, MYEF2, MYEOV, MYF5, MYF6, MYG1, MYH1, MYH10, MYH11, MYH13, MYH14, MYH2, MYH3, MYH4, MYH6, MYH7, MYH7B, MYH8,
MYH9, MYL1, MYL10, MYL11, MYL12A, MYL12B, MYL2, MYL3, MYL4, MYL5, MYL6, MYL6B, MYL7, MYL9, MYLIP, MYLK, MYLK2, MYLK3, MYLK4, MYNN, MYO10, MYO15A, MYO16, MYO18A, MYO18B,
MYO19, MYO1A, MYO1B, MYO1C, MYO1D, MYO1E, MYO1F, MYO1G, MYO1H, MYO3A, MYO3B, MYO5A, MYO5C, MYO6, MYO7A, MYO9A, MYO9B, MYOC, MYOCD, MYOD1, MYOF, MYOG, MYOM1, MYOM2, MYOM3,
MYORG, MYOT, MYOZ1, MYOZ3, MYPN, MYPOP, MYRF, MYRFL, MYRIP, MYT1, MYT1L, MZF1, MZT2B, N4BP1, N4BP2, N4BP2L1, NAA10, NAA15, NAA16, NAA20, NAA25, NAA30, NAA35, NAA38, NAA40,
NAA60, NAAA, NAALAD2, NAALADL1, NAALADL2, NAB1, NAB2, NABP1, NABP2, NACA, NACC1, NACC2, NADK, NADK2, NADSYN1, NAE1, NAF1, NAGA, NAGK, NAGLU, NAGPA, NAGS, NAIF1, NALCN, NALF2,
NAMPT, NANOG, NANOS1, NANOS2, NANP, NANS, NAP1L1, NAP1L2, NAP1L3, NAP1L5, NAPA, NAPB, NAPEPLD, NAPG, NAPRT, NAPSA, NARF, NARS1, NARS2, NASP, NAT1, NAT10, NAT14, NAT2, NAT8,
NAT9, NATD1, NAV1, NAV2, NAV3, NAXD, NAXE, NBAS, NBEA, NBEAL1, NBL1, NBPF14, NBPF3, NBPF9, NBR1, NBR2, NCALD, NCAM1, NCAM2, NCAN, NCAPD2, NCAPD3, NCAPG, NCAPG2, NCAPH,
NCAPH2, NCBP1, NCBP2, NCBP3, NCCRP1, NCDN, NCEH1, NCF1B, NCF2, NCF4, NCF4-AS1, NCK1, NCK2, NCKAP1, NCKAP1L, NCKAP5, NCKIPSD, NCLN, NCMAP, NCOA1, NCOA2, NCOA3, NCOA4, NCOA5, NCOA6,
NCOA7, NCOR1, NCOR2, NCR1, NCR2, NCR3, NCS1, NCSTN, NDC1, NDC80, NDE1, NDEL1, NDFIP1, NDFIP2, NDN, NDNF, NDOR1, NDP, NDRG1, NDRG2, NDRG3, NDRG4, NDST1, NDST2, NDST3,
NDST4, NDUFA1, NDUFA10, NDUFA11, NDUFA12, NDUFA13, NDUFA2, NDUFA3, NDUFA5, NDUFA6, NDUFA7, NDUFA8, NDUFA9, NDUFAB1, NDUFAF1, NDUFAF2, NDUFAF3, NDUFAF4, NDUFAF5, NDUFAF6, NDUFAF7, NDUFB1, NDUFB10, NDUFB11, NDUFB2,
NDUFB3, NDUFB4, NDUFB5, NDUFB6, NDUFB7, NDUFB8, NDUFB9, NDUFC1, NDUFC2, NDUFS1, NDUFS2, NDUFS4, NDUFS5, NDUFS6, NDUFS7, NDUFS8, NDUFV1, NDUFV1-DT, NDUFV2, NDUFV3, NEB, NEBL, NECAB1, NECAB2, NECAB3,
NECAP1, NECAP2, NECTIN1, NECTIN2, NECTIN3, NECTIN4, NEDD1, NEDD4, NEDD4L, NEDD8, NEDD9, NEFH, NEFL, NEFM, NEIL1, NEIL2, NEIL3, NEK1, NEK10, NEK11, NEK2, NEK3, NEK4, NEK6, NEK7,
NEK8, NEK9, NELFA, NELFB, NELFCD, NELFE, NELL1, NELL2, NEMF, NEMP1, NENF, NEO1, NES, NET1, NETO1, NETO2, NEU1, NEU2, NEU3, NEURL1, NEURL2, NEUROD1, NEUROD2, NEUROD6, NEUROG1,
NEUROG2, NEUROG3, NEXMIF, NEXN, NF1, NF2, NFAM1, NFASC, NFAT5, NFATC1, NFATC2, NFATC2IP, NFATC3, NFATC4, NFE2, NFE2L1, NFE2L2, NFE2L3, NFIA, NFIB, NFIC, NFIL3, NFIX, NFKB1, NFKB2,
NFKBIA, NFKBIB, NFKBID, NFKBIE, NFKBIL1, NFKBIZ, NFRKB, NFS1, NFU1, NFX1, NFXL1, NFYA, NFYB, NFYC, NGB, NGEF, NGF, NGFR, NGLY1, NGRN, NHEJ1, NHERF1, NHERF2, NHERF4, NHLH1,
NHLH2, NHLRC1, NHLRC2, NHLRC3, NHP2, NHS, NHSL2, NHSL3, NIBAN1, NIBAN2, NIBAN3, NICN1, NID1, NID2, NIF3L1, NIFK, NIN, NINJ1, NINJ2, NINL, NIP7, NIPA1, NIPA2, NIPAL1, NIPAL2,
NIPAL3, NIPBL, NIPSNAP1, NIPSNAP2, NIPSNAP3A, NIPSNAP3B, NISCH, NIT1, NIT2, NKAIN1, NKAIN2, NKAIN3, NKAIN4, NKAP, NKAPD1, NKAPL, NKD1, NKD2, NKG7, NKIRAS1, NKIRAS2, NKPD1, NKRF, NKTR, NKX2-1,
NKX2-2, NKX2-3, NKX2-5, NKX2-8, NKX3-1, NKX3-2, NKX6-1, NKX6-2, NKX6-3, NLE1, NLGN1, NLGN2, NLGN3, NLGN4X, NLK, NLN, NLRC3, NLRC4, NLRC5, NLRP10, NLRP11, NLRP12, NLRP13, NLRP14, NLRP2,
NLRP3, NLRP4, NLRP5, NLRP6, NLRP7, NLRP8, NLRP9, NLRX1, NMB, NMBR, NMD3, NME1-NME2, NME2, NME3, NME4, NME5, NME6, NME7, NME8, NME9, NMI, NMNAT1, NMNAT2, NMNAT3, NMRAL1,
NMRK1, NMRK2, NMS, NMT1, NMT2, NMU, NMUR1, NMUR2, NNAT, NNMT, NNT, NOA1, NOAZFP, NOB1, NOC2L, NOC3L, NOC4L, NOCT, NOD1, NOD2, NODAL, NOG, NOL10, NOL11, NOL12,
NOL3, NOL4, NOL4L, NOL6, NOL7, NOL8, NOL9, NOLC1, NOM1, NOMO3, NONO, NOP10, NOP14, NOP16, NOP2, NOP53, NOP56, NOP58, NOP9, NOPCHAP1, NOS1, NOS1AP, NOS2, NOS3, NOSIP,
NOSTRIN, NOTCH1, NOTCH2, NOTCH3, NOTCH4, NOTUM, NOVA1, NOVA2, NOX1, NOX3, NOX4, NOX5, NOXA1, NOXO1, NOXRED1, NPAP1, NPAS1, NPAS2, NPAS3, NPAS4, NPAT, NPB, NPBWR1, NPBWR2, NPC1,
NPC1L1, NPC2, NPDC1, NPEPL1, NPEPPS, NPFF, NPFFR1, NPFFR2, NPHP1, NPHP3, NPHP4, NPHS1, NPHS2, NPL, NPLOC4, NPM1, NPM2, NPM3, NPNT, NPPA, NPPB, NPPC, NPR1, NPR2, NPR3,
NPRL2, NPRL3, NPSR1, NPTN, NPTX1, NPTX2, NPVF, NPY, NPY1R, NPY2R, NPY4R, NPY5R, NQO1, NQO2, NR0B1, NR0B2, NR1D1, NR1D2, NR1H2, NR1H3, NR1H4, NR1I2, NR1I3, NR2C1, NR2C2,
NR2C2AP, NR2E1, NR2E3, NR2F1, NR2F2, NR2F6, NR3C1, NR3C2, NR4A1, NR4A2, NR4A3, NR5A1, NR5A2, NR6A1, NRAP, NRARP, NRAS, NRBF2, NRBP1, NRBP2, NRCAM, NRDC, NRDE2, NREP, NRF1,
NRG1, NRG2, NRG3, NRG4, NRGN, NRIP1, NRIP2, NRIP3, NRK, NRL, NRM, NRN1, NRN1L, NRP1, NRP2, NRROS, NRSN1, NRSN2, NRTN, NRXN1, NRXN2, NRXN3, NSA2, NSD1, NSD2,
NSD3, NSDHL, NSF, NSFL1C, NSG1, NSL1, NSMAF, NSMCE1, NSMCE2, NSMCE3, NSMCE4A, NSMF, NSRP1, NSUN2, NSUN3, NSUN4, NSUN5, NSUN5P2, NSUN7, NT5C, NT5C1A, NT5C1B, NT5C2, NT5C3A, NT5C3B,
NT5DC1, NT5DC2, NT5DC3, NT5E, NT5M, NTAN1, NTAQ1, NTF3, NTF4, NTHL1, NTMT1, NTN1, NTN3, NTN4, NTN5, NTNG1, NTNG2, NTPCR, NTRK1, NTRK2, NTRK3, NTS, NTSR1, NTSR2, NUAK1,
NUAK2, NUB1, NUBP1, NUBP2, NUBPL, NUCB1, NUCB2, NUCKS1, NUCLEOLIN, NUDC, NUDCD1, NUDCD2, NUDCD3, NUDT1, NUDT10, NUDT11, NUDT12, NUDT13, NUDT14, NUDT15, NUDT16, NUDT16L1, NUDT17, NUDT18, NUDT2,
NUDT21, NUDT22, NUDT3, NUDT4, NUDT5, NUDT6, NUDT8, NUDT9, NUF2, NUFIP1, NUFIP2, NUMA1, NUMB, NUMBL, NUP107, NUP133, NUP153, NUP155, NUP160, NUP188, NUP205, NUP210, NUP210L, NUP214, NUP35,
NUP37, NUP42, NUP43, NUP50, NUP54, NUP62CL, NUP85, NUP88, NUP93, NUP98, NUPR1, NUS1, NUSAP1, NUTF2, NUTM1, NVL, NWD1, NXF1, NXF2, NXF2B, NXF3, NXF5, NXN, NXNL2, NXPE1,
NXPE2, NXPE3, NXPE4, NXPH1, NXPH2, NXPH3, NXT1, NXT2, NYAP1, NYX, OAF, OARD1, OAS1, OAS2, OAS3, OASL, OAT, OAZ1, OAZ2, OAZ3, OBI1, OBP2A, OBP2B, OBSCN, OC90,
OCA2, OCEL1, OCIAD1, OCIAD2, OCLN, OCM2, OCRL, ODAD1, ODAD2, ODAD3, ODAD4, ODAM, ODAPH, ODC1, ODF1, ODF2, ODF2L, ODF4, ODR4, OFCC1, OFD1, OGA, OGDH, OGDHL, OGFOD1,
OGFOD2, OGFOD3, OGFR, OGFRL1, OGG1, OGN, OGT, OIP5, OIT3, OLA1, OLAH, OLFM1, OLFM3, OLFM4, OLFML1, OLFML2A, OLFML2B, OLFML3, OLIG2, OLIG3, OLR1, OMA1, OMD, OMG, ONECUT1,
ONECUT2, OOSP2, OPA1, OPA3, OPALIN, OPCML, OPHN1, OPLAH, OPN1LW, OPN1MW, OPN1SW, OPN3, OPN4, OPN5, OPRD1, OPRK1, OPRL1, OPRM1, OPRPN, OPTC, OPTN, OR10A2, OR10A3, OR10A4, OR10A5,
OR10A6, OR10A7, OR10AD1, OR10AG1, OR10C1, OR10G2, OR10G3, OR10G4, OR10G7, OR10G9, OR10H1, OR10H2, OR10H3, OR10H4, OR10H5, OR10J1, OR10J3, OR10J5, OR10K1, OR10K2, OR10P1, OR10Q1, OR10R2, OR10S1, OR10T2,
OR10V1, OR10W1, OR10X1, OR10Z1, OR11A1, OR11G2, OR11H1, OR11H4, OR11H6, OR11L1, OR12D2, OR12D3, OR13A1, OR13C2, OR13C3, OR13C4, OR13C5, OR13C8, OR13C9, OR13D1, OR13F1, OR13G1, OR13H1, OR13J1, OR14A16,
OR14C36, OR14I1, OR14J1, OR1A1, OR1A2, OR1B1, OR1C1, OR1D2, OR1D5, OR1E1, OR1E2, OR1F1, OR1G1, OR1I1, OR1J1, OR1J2, OR1J4, OR1K1, OR1L1, OR1L3, OR1L4, OR1L6, OR1L8, OR1M1, OR1N1,
OR1N2, OR1Q1, OR1S1, OR1S2, OR2A1, OR2A12, OR2A14, OR2A2, OR2A25, OR2A42, OR2A5, OR2A7, OR2AE1, OR2AG1, OR2AG2, OR2AK2, OR2AT4, OR2B11, OR2B2, OR2B3, OR2C1, OR2C3, OR2D2, OR2D3, OR2F1,
OR2F2, OR2G2, OR2G3, OR2G6, OR2H1, OR2H2, OR2J2, OR2J3, OR2K2, OR2L2, OR2L3, OR2L8, OR2M2, OR2M3, OR2M4, OR2M5, OR2M7, OR2S2, OR2T1, OR2T10, OR2T11, OR2T12, OR2T2, OR2T27, OR2T29,
OR2T3, OR2T33, OR2T34, OR2T35, OR2T4, OR2T6, OR2T8, OR2V2, OR2W1, OR2W3, OR2W5, OR2Y1, OR2Z1, OR3A1, OR3A2, OR3A3, OR4A16, OR4A47, OR4A5, OR4B1, OR4C11, OR4C13, OR4C15, OR4C16, OR4C2P,
OR4C3, OR4C45, OR4C46, OR4C6, OR4D1, OR4D11, OR4D2, OR4D5, OR4D6, OR4D8P, OR4D9, OR4E2, OR4F15, OR4F16, OR4F17, OR4F4, OR4F5, OR4F6, OR4K1, OR4K13, OR4K14, OR4K15, OR4K17, OR4K2, OR4L1,
OR4M1, OR4M2, OR4N2, OR4N4, OR4N5, OR4P4, OR4Q3, OR4S1, OR4S2, OR4X1, OR4X2, OR51A2, OR51A4, OR51A7, OR51B2, OR51B4, OR51B5, OR51B6, OR51D1, OR51E1, OR51E2, OR51F1, OR51F2, OR51G1, OR51G2,
OR51I1, OR51I2, OR51L1, OR51M1, OR51Q1, OR51S1, OR51T1, OR51V1, OR52A1, OR52A5, OR52B2, OR52B4, OR52B6, OR52D1, OR52E2, OR52E4, OR52E6, OR52E8, OR52H1, OR52I1, OR52I2, OR52J3, OR52K1, OR52K2, OR52L1,
OR52M1, OR52N1, OR52N2, OR52N4, OR52N5, OR52R1, OR52W1, OR56A1, OR56A3, OR56A4, OR56B1, OR56B4, OR5A1, OR5A2, OR5AC2, OR5AN1, OR5AP2, OR5AR1, OR5AS1, OR5AU1, OR5B12, OR5B17, OR5B2, OR5B21, OR5B3,
OR5C1, OR5D13, OR5D14, OR5D16, OR5D18, OR5F1, OR5H1, OR5H14, OR5H15, OR5H2, OR5H6, OR5I1, OR5J2, OR5K1, OR5K2, OR5K3, OR5K4, OR5L1, OR5L2, OR5M3, OR5M8, OR5M9, OR5P2, OR5P3, OR5T1,
OR5T2, OR5T3, OR5V1, OR5W2, OR6A2, OR6B1, OR6B2, OR6B3, OR6C1, OR6C2, OR6C3, OR6C4, OR6C6, OR6C65, OR6C68, OR6C70, OR6C74, OR6C75, OR6C76, OR6F1, OR6K2, OR6K3, OR6K6, OR6M1, OR6N1,
OR6N2, OR6Q1, OR6S1, OR6T1, OR6V1, OR6X1, OR6Y1, OR7A10, OR7A17, OR7A5, OR7C1, OR7C2, OR7D2, OR7D4, OR7G1, OR7G2, OR7G3, OR8A1, OR8B2, OR8B3, OR8B4, OR8B8, OR8D1, OR8D2, OR8D4,
OR8G2P, OR8G5, OR8H1, OR8H2, OR8H3, OR8I2, OR8J1, OR8J3, OR8K1, OR8K3, OR8K5, OR8S1, OR8U1, OR8U3, OR9A2, OR9A4, OR9G1, OR9G4, OR9I1, OR9K2, OR9Q1, OR9Q2, ORAI1, ORAI2, ORAI3,
ORC1, ORC2, ORC3, ORC4, ORC5, ORC6, ORM1, ORM2, ORMDL1, ORMDL2, ORMDL3, OS9, OSBP, OSBP2, OSBPL10, OSBPL11, OSBPL1A, OSBPL2, OSBPL3, OSBPL5, OSBPL6, OSBPL7, OSBPL8, OSBPL9, OSCAR,
OSCP1, OSER1, OSGEP, OSGEPL1, OSGIN1, OSGIN2, OSM, OSMR, OSR1, OSR2, OSTC, OSTF1, OSTM1, OSTN, OTC, OTOA, OTOF, OTOGL, OTOP1, OTOP2, OTOP3, OTOR, OTOS, OTP, OTUB1,
OTUB2, OTUD4, OTUD5, OTUD6A, OTUD6B, OTUD7A, OTUD7B, OTULIN, OTULINL, OTX1, OTX2, OVCH1, OVCH2, OVGP1, OVOL1, OVOL2, OXA1L, OXCT1, OXCT2, OXER1, OXGR1, OXNAD1, OXR1, OXSM, OXSR1,
OXT, OXTR, P2RX1, P2RX2, P2RX3, P2RX4, P2RX5, P2RX6, P2RX7, P2RY1, P2RY10, P2RY12, P2RY13, P2RY14, P2RY2, P2RY4, P2RY6, P2RY8, P3H1, P3H2, P3H3, P4HA1, P4HA2, P4HA3, P4HB,
P4HTM, PA2G4, PAAF1, PABIR2, PABIR3, PABPC1, PABPC1L2A, PABPC4, PABPC5, PABPN1, PACC1, PACRG, PACRGL, PACS1, PACS2, PACSIN1, PACSIN2, PACSIN3, PADI1, PADI2, PADI3, PADI4, PADI6, PAEP, PAF1,
PAFAH1B1, PAFAH1B2, PAFAH1B3, PAFAH2, PAG1, PAGE1, PAGE2, PAGE2B, PAGE3, PAGE4, PAGE5, PAGR1, PAH, PAICS, PAIP1, PAIP2, PAK1, PAK1IP1, PAK2, PAK3, PAK4, PAK4-AS1, PAK5, PAK6, PALB2,
PALD1, PALLD, PALM, PALM2AKAP2, PALMD, PALS1, PALS2, PAM, PAMR1, PAN2, PAN3, PANK1, PANK2, PANK3, PANK4, PANX1, PANX2, PANX3, PAOX, PAPLN, PAPOLA, PAPOLG, PAPPA, PAPPA2, PAPSS1,
PAPSS2, PAQR3, PAQR5, PAQR6, PAQR7, PAQR8, PAQR9, PARD3, PARD3B, PARD6A, PARD6B, PARD6G, PARG, PARK7, PARL, PARM1, PARN, PARP1, PARP10, PARP12, PARP14, PARP15, PARP16, PARP2, PARP3,
PARP4, PARP6, PARP8, PARP9, PARPBP, PARS2, PART1, PARVA, PARVB, PARVG, PASD1, PASK, PATE1, PATE2, PATJ, PATL1, PATZ1, PAWR, PAX1, PAX2, PAX3, PAX4, PAX5, PAX6, PAX7,
PAX8, PAX9, PAXBP1, PAXIP1, PAXX, PBDC1, PBK, PBLD, PBRM1, PBX1, PBX2, PBX3, PBX4, PBXIP1, PC, PCARE, PCBD1, PCBD2, PCBP2, PCBP3, PCBP4, PCCA, PCCB, PCDH1, PCDH10,
PCDH11X, PCDH11Y, PCDH12, PCDH15, PCDH17, PCDH18, PCDH19, PCDH20, PCDH7, PCDH8, PCDH9, PCDHA6, PCDHB1, PCDHB10, PCDHB11, PCDHB12, PCDHB13, PCDHB14, PCDHB15, PCDHB16, PCDHB2, PCDHB3, PCDHB4, PCDHB5, PCDHB6,
PCDHB7, PCDHB8, PCDHGA12, PCED1A, PCED1B, PCF11, PCGF1, PCGF2, PCGF3, PCGF5, PCGF6, PCID2, PCIF1, PCK1, PCK2, PCLAF, PCM1, PCMT1, PCMTD1, PCNA, PCNT, PCNX1, PCNX2, PCNX4, PCOLCE,
PCOLCE2, PCP2, PCP4, PCSK1, PCSK1N, PCSK2, PCSK4, PCSK5, PCSK6, PCSK7, PCSK9, PCTP, PCYOX1, PCYOX1L, PCYT1A, PCYT1B, PCYT2, PDAP1, PDC, PDCD1, PDCD10, PDCD11, PDCD1LG2, PDCD2, PDCD2L,
PDCD4, PDCD5, PDCD6IP, PDCD7, PDCL, PDCL2, PDCL3, PDE10A, PDE11A, PDE12, PDE1A, PDE1B, PDE1C, PDE2A, PDE3A, PDE3B, PDE4A, PDE4B, PDE4C, PDE4D, PDE4DIP, PDE5A, PDE6A, PDE6B, PDE6C,
PDE6D, PDE6G, PDE6H, PDE7A, PDE7B, PDE8A, PDE8B, PDE9A, PDGFB, PDGFC, PDGFD, PDGFRA, PDGFRB, PDGFRL, PDHA1, PDHA2, PDHB, PDHX, PDIA2, PDIA3, PDIA4, PDIA5, PDIA6, PDIK1L, PDILT,
PDK1, PDK2, PDK3, PDK4, PDLIM1, PDLIM2, PDLIM3, PDLIM4, PDLIM5, PDLIM7, PDP1, PDP2, PDPK1, PDPN, PDRG1, PDS5A, PDS5B, PDSS1, PDSS2, PDX1, PDXDC1, PDXK, PDYN, PDZD11, PDZD2,
PDZD4, PDZD7, PDZD8, PDZD9, PDZK1, PDZK1IP1, PDZRN3, PDZRN4, PEA15, PEBP1, PEBP4, PECR, PEDS1-UBE2V1, PEF1, PELI1, PELI2, PELI3, PELO, PELP1, PEMT, PENK, PEPD, PER1, PER2, PER3,
PERP, PES1, PEX1, PEX10, PEX11A, PEX11B, PEX11G, PEX12, PEX13, PEX14, PEX16, PEX2, PEX3, PEX39, PEX5, PEX5L, PEX6, PEX7, PF4, PF4V1, PFAS, PFDN1, PFDN2, PFDN4, PFDN5,
PFDN6, PFKFB1, PFKFB2, PFKFB3, PFKFB4, PFKL, PFKM, PFKP, PFN1, PFN2, PFN3, PFN4, PGA4, PGAM1, PGAM2, PGAM4, PGAP1, PGAP2, PGAP3, PGAP4, PGAP6, PGBD1, PGBD2, PGBD3, PGBD4,
PGBD5, PGBDF, PGC, PGCKA1, PGD, PGF, PGGHG, PGGT1B, PGK1, PGK2, PGLS, PGLYRP1, PGLYRP2, PGLYRP3, PGLYRP4, PGM1, PGM2, PGM2L1, PGM3, PGM5, PGPEP1, PGR, PGRMC1, PGRMC2, PHACTR1,
PHACTR2, PHACTR3, PHACTR4, PHAF1, PHAX, PHB1, PHB2, PHC1, PHC2, PHC3, PHETA1, PHETA2, PHEX, PHF1, PHF10, PHF11, PHF12, PHF13, PHF14, PHF19, PHF2, PHF20, PHF20L1, PHF21A, PHF21B,
PHF3, PHF5A, PHF6, PHF7, PHF8, PHGDH, PHIP, PHKA1, PHKA2, PHKB, PHKG1, PHKG2, PHLDA1, PHLDA2, PHLDA3, PHLDB1, PHLDB2, PHLDB3, PHLPP1, PHLPP2, PHOSPHO1, PHOSPHO2, PHOX2A, PHOX2B, PHPT1,
PHRF1, PHTF1, PHTF2, PHYH, PHYHD1, PHYHIP, PHYHIPL, PHYKPL, PI15, PI16, PI3, PI4K2A, PI4K2B, PI4KA, PI4KB, PIANP, PIAS1, PIAS2, PIAS3, PIAS4, PIBF1, PICALM, PICK1, PID1, PIDD1,
PIERCE1, PIEZO1, PIEZO2, PIF1, PIGA, PIGB, PIGC, PIGF, PIGG, PIGH, PIGK, PIGL, PIGM, PIGN, PIGO, PIGP, PIGQ, PIGR, PIGS, PIGT, PIGU, PIGV, PIGW, PIGX, PIGY,
PIGZ, PIH1D1, PIH1D2, PIK3AP1, PIK3C2A, PIK3C2B, PIK3C2G, PIK3C3, PIK3CA, PIK3CB, PIK3CD, PIK3CG, PIK3IP1, PIK3R1, PIK3R2, PIK3R3, PIK3R4, PIK3R5, PIK3R6, PIKFYVE, PILRA, PILRB, PIM1, PIM2, PIM3,
PIMREG, PIN4, PINK1, PIP, PIP4K2A, PIP4K2B, PIP4K2C, PIP4P1, PIP4P2, PIP5K1A, PIP5K1B, PIP5K1C, PIP5KL1, PIPOX, PIR, PISD, PITHD1, PITPNA, PITPNB, PITPNC1, PITPNM1, PITPNM2, PITPNM3, PITRM1, PITX1,
PITX2, PITX3, PIWIL1, PIWIL2, PIWIL3, PIWIL4, PJA1, PJA2, PK4P, PKD1, PKD1L1, PKD1L1-AS1, PKD1L2, PKD1L3, PKD1P1, PKD2, PKD2L1, PKD2L2, PKDCC, PKDREJ, PKHD1, PKHD1L1, PKIA, PKIB, PKIG,
PKLR, PKM, PKMYT1, PKN1, PKN2, PKN3, PKNOX1, PKNOX2, PKP1, PKP2, PKP3, PLA1A, PLA2G10, PLA2G12A, PLA2G12B, PLA2G15, PLA2G1B, PLA2G2A, PLA2G2D, PLA2G2E, PLA2G2F, PLA2G3, PLA2G4A, PLA2G4C, PLA2G4D,
PLA2G4E, PLA2G4F, PLA2G5, PLA2G6, PLA2G7, PLA2R1, PLAA, PLAAT1, PLAAT2, PLAAT3, PLAAT4, PLAAT5, PLAC1, PLAC4, PLAC8, PLAC8L1, PLAC9, PLAG1, PLAGL1, PLAT, PLAU, PLAUR, PLB1, PLBD1, PLBD2,
PLCB1, PLCB2, PLCB3, PLCB4, PLCD1, PLCD3, PLCD4, PLCE1, PLCG1, PLCG2, PLCH1, PLCL1, PLCL2, PLCXD1, PLCXD2, PLCXD3, PLCZ1, PLD1, PLD2, PLD3, PLD4, PLD5, PLD6, PLEC, PLEK,
PLEK2, PLEKHA1, PLEKHA3, PLEKHA4, PLEKHA5, PLEKHA6, PLEKHA7, PLEKHA8, PLEKHB1, PLEKHB2, PLEKHF1, PLEKHF2, PLEKHG1, PLEKHG2, PLEKHG3, PLEKHG4, PLEKHG4B, PLEKHG5, PLEKHG6, PLEKHG7, PLEKHH1, PLEKHH2, PLEKHH3, PLEKHJ1, PLEKHM1,
PLEKHN1, PLEKHO1, PLEKHO2, PLEKHS1, PLG, PLGLB2, PLGRKT, PLIN1, PLIN2, PLIN3, PLIN5, PLK1, PLK2, PLK3, PLK4, PLLP, PLN, PLOD1, PLOD2, PLOD3, PLP1, PLP2, PLPBP, PLPP1, PLPP2,
PLPP3, PLPP4, PLPP5, PLPP6, PLPP7, PLRG1, PLS1, PLS3, PLSCR1, PLSCR2, PLSCR3, PLSCR4, PLTP, PLVAP, PLXDC1, PLXDC2, PLXNA1, PLXNA2, PLXNA3, PLXNA4, PLXNB1, PLXNB3, PLXNC1, PLXND1, PM20D1,
PM20D2, PMAIP1, PMCH, PMCHL2, PMEL, PMEPA1, PMF1, PMFBP1, PML, PMM1, PMM2, PMP2, PMP22, PMPCA, PMPCB, PMS1, PMS2P5, PMVK, PNCK, PNISR, PNKD, PNKP, PNLDC1, PNLIP, PNLIPRP1,
PNLIPRP2, PNLIPRP3, PNMA2, PNMA3, PNMA5, PNMA6A, PNMA8A, PNMT, PNN, PNO1, PNOC, PNP, PNPLA1, PNPLA2, PNPLA3, PNPLA4, PNPLA5, PNPLA6, PNPLA7, PNPLA8, PNPO, PNPT1, PNRC1, PNRC2, POC1A,
POC1B, POC5, PODN, PODNL1, PODXL, PODXL2, POF1B, POFUT1, POFUT2, POFUT3, POFUT4, POGK, POGLUT1, POGLUT2, POGLUT3, POGZ, POLA1, POLA2, POLB, POLD1, POLD2, POLD3, POLD4, POLDIP2, POLDIP3,
POLE, POLE2, POLE3, POLE4, POLG, POLG2, POLH, POLI, POLK, POLL, POLM, POLN, POLQ, POLR1A, POLR1B, POLR1C, POLR1D, POLR1E, POLR1F, POLR1G, POLR1H, POLR2A, POLR2B, POLR2C, POLR2D,
POLR2E, POLR2F, POLR2G, POLR2H, POLR2I, POLR2J, POLR2J3, POLR2L, POLR2M, POLR3A, POLR3B, POLR3C, POLR3D, POLR3E, POLR3F, POLR3G, POLR3GL, POLR3H, POLR3K, POLRMT, POM121, POMC, POMGNT1, POMGNT2, POMP,
POMT1, POMT2, POMZP3, PON1, PON2, PON3, POP1, POP4, POP5, POP7, POPDC1, POPDC3, POR, PORCN, POSTN, POT1, POTEA, POTEC, POTEG, POU1F1, POU2AF1, POU2AF2, POU2F1, POU2F2, POU2F3,
POU3F1, POU3F2, POU3F3, POU3F4, POU4F1, POU4F2, POU4F3, POU5F1, POU5F2, POU6F1, POU6F2, PP2D1, PPA1, PPA2, PPAN, PPARD, PPARG, PPARGC1A, PPARGC1B, PPAT, PPBP, PPCDC, PPCS, PPDPF, PPDPFL,
PPEF1, PPEF2, PPFIA1, PPFIA2, PPFIA3, PPFIA4, PPFIBP1, PPFIBP2, PPHLN1, PPIA, PPIAL4C, PPIB, PPIC, PPID, PPIE, PPIF, PPIG, PPIH, PPIL1, PPIL2, PPIL4, PPIL6, PPIP5K1, PPIP5K2, PPL,
PPM1A, PPM1B, PPM1D, PPM1E, PPM1F, PPM1G, PPM1K, PPM1L, PPM1M, PPME1, PPOX, PPP1CA, PPP1CC, PPP1R10, PPP1R11, PPP1R12A, PPP1R12B, PPP1R12C, PPP1R13B, PPP1R13L, PPP1R14A, PPP1R14B, PPP1R14C, PPP1R14D, PPP1R15A,
PPP1R15B, PPP1R16A, PPP1R16B, PPP1R17, PPP1R1B, PPP1R2, PPP1R21, PPP1R26, PPP1R27, PPP1R35, PPP1R36, PPP1R3A, PPP1R3B, PPP1R3C, PPP1R3D, PPP1R3E, PPP1R3F, PPP1R42, PPP1R7, PPP1R8, PPP1R9B, PPP2CA, PPP2CB, PPP2R1A, PPP2R1B,
PPP2R2A, PPP2R2B, PPP2R2C, PPP2R2D, PPP2R3A, PPP2R3B, PPP2R3C, PPP2R5A, PPP2R5B, PPP2R5C, PPP2R5D, PPP2R5E, PPP3CA, PPP3CB, PPP3CC, PPP3R1, PPP4C, PPP4R1, PPP4R2, PPP4R3A, PPP4R3B, PPP4R4, PPP5C, PPP6C, PPP6R1,
PPP6R2, PPP6R3, PPRC1, PPT1, PPT2, PPTC7, PPWD1, PPY, PQBP1, PRAC1, PRADC1, PRAF2, PRAM1, PRAME, PRAMEF2, PRAMEF3, PRAMEF4, PRAMEF7, PRAMEF8, PRAP1, PRB2, PRB3, PRC1, PRCC, PRCP,
PRDM1, PRDM10, PRDM11, PRDM12, PRDM13, PRDM14, PRDM15, PRDM16, PRDM2, PRDM4, PRDM5, PRDM7, PRDM8, PRDM9, PRDX1, PRDX2, PRDX3, PRDX4, PRDX5, PRDX6, PREB, PRELID1, PRELID2, PRELID3A, PRELID3B,
PRELP, PREP, PREPL, PREX1, PREX2, PRF1, PRG2, PRG3, PRG4, PRH2, PRICKLE1, PRICKLE2, PRICKLE3, PRICKLE4, PRIM2, PRIMA1, PRIMPOL, PRKAA1, PRKAA2, PRKAB1, PRKAB2, PRKACA, PRKACB, PRKACG, PRKAG1,
PRKAG2, PRKAG3, PRKAR1A, PRKAR1B, PRKAR2A, PRKAR2B, PRKCA, PRKCB, PRKCD, PRKCE, PRKCG, PRKCH, PRKCI, PRKCQ, PRKCSH, PRKCZ, PRKD1, PRKD2, PRKD3, PRKDC, PRKG1, PRKG2, PRKN, PRKRA, PRKRIP1,
PRKX, PRKY, PRL, PRLH, PRLHR, PRLR, PRM1, PRM2, PRM3, PRMT1, PRMT2, PRMT2IP, PRMT3, PRMT5, PRMT6, PRMT7, PRMT8, PRMT9, PRND, PRNP, PRNT, PROC, PROCA1, PROCR, PRODH,
PROK1, PROK2, PROKR1, PROKR2, PROM1, PROM2, PROP1, PRORP, PROS1, PROSER1, PROSER2, PROSER3, PROX1, PROZ, PRP4K, PRPF18, PRPF19, PRPF3, PRPF31, PRPF38A, PRPF38B, PRPF39, PRPF4, PRPF40B, PRPF6,
PRPF8, PRPH, PRPH2, PRPS1, PRPS2, PRPSAP1, PRPSAP2, PRR11, PRR13, PRR14, PRR14L, PRR15, PRR15L, PRR16, PRR18, PRR19, PRR20B, PRR23B, PRR25, PRR27, PRR3, PRR30, PRR34, PRR35, PRR4,
PRR5, PRR5L, PRR7, PRRC1, PRRC2A, PRRC2C, PRRG1, PRRG2, PRRG3, PRRG4, PRRT1, PRRT2, PRRT3, PRRX1, PRRX2, PRSS1, PRSS12, PRSS16, PRSS21, PRSS22, PRSS23, PRSS27, PRSS3, PRSS30P, PRSS33

Study: PMID:19341462
